microRNA set: negative regulation of chondrocyte proliferation (GO:1902731)
Species: Homo sapiens
Database: miEAA, GO Annotations indirect mature

microRNAs (58):
hsa-let-7a-5p, hsa-miR-100-3p, hsa-miR-100-5p, hsa-miR-103a-2-5p, hsa-miR-106b-5p, hsa-miR-125b-1-3p, hsa-miR-125b-5p, hsa-miR-128-3p, hsa-miR-129-5p, hsa-miR-1304-3p, hsa-miR-130a-3p, hsa-miR-135a-5p, hsa-miR-135b-5p, hsa-miR-153-3p, hsa-miR-17-5p, hsa-miR-181a-5p, hsa-miR-181b-5p, hsa-miR-181c-5p, hsa-miR-181d-5p, hsa-miR-192-5p, hsa-miR-19a-3p, hsa-miR-19b-3p, hsa-miR-20a-5p, hsa-miR-20b-5p, hsa-miR-21-5p,
hsa-miR-215-5p, hsa-miR-22-3p, hsa-miR-26b-5p, hsa-miR-27a-3p, hsa-miR-27b-3p, hsa-miR-302b-5p, hsa-miR-302c-3p, hsa-miR-302d-5p, hsa-miR-32-5p, hsa-miR-3615, hsa-miR-452-5p, hsa-miR-4668-3p, hsa-miR-4676-3p, hsa-miR-4691-5p, hsa-miR-4693-5p, hsa-miR-4705, hsa-miR-4716-5p, hsa-miR-4772-3p, hsa-miR-490-5p, hsa-miR-519d-3p, hsa-miR-548c-3p, hsa-miR-550b-3p, hsa-miR-6736-3p, hsa-miR-6787-3p, hsa-miR-6792-3p,
hsa-miR-6800-3p, hsa-miR-6890-3p, hsa-miR-7-5p, hsa-miR-892c-3p, hsa-miR-92a-3p, hsa-miR-92b-3p, hsa-miR-93-3p, hsa-miR-93-5p
